Organism: Homo sapiens
Source: Harmonizome dataset GO Biological Process Annotations 2023
Set type: biological process
Association: gene-biological process associations from curated gene annotations
Measurement: association by literature curation

Genes (14):
BMP4 CHD3 CHD4 GATAD2A GATAD2B GDF3 HDAC1 HDAC2 MBD3 MTA1 MTA2 MTA3 RBBP4 RBBP7

Gene list: regulation of cell fate commitment
Any process that modulates the frequency, rate or extent of cell fate commitment. Cell fate commitment is the commitment of cells to specific cell fates and their capacity to differentiate into particular kinds of cells. Positional information is established through protein signals that emanate from a localized source within a cell (the initial one-cell zygote) or within a developmental field. (Gene Ontology, GO_0010453)
Link: http://amigo.geneontology.org/amigo/term/GO_0010453
